Gene set: RPS1A
Species: Saccharomyces cerevisiae
Database: YeastEnrichr library PPI Hubs BioGRID 2018
Set type: interaction partners of the named gene

Genes (60):
ADE3, BCY1, BFR1, BRE5, CCT6, CPR6, CRM1, DHH1, DSN1, ESF1, FAF1, GIS2, GLC7, HSP82, IDP1, KAP123, KRR1, LSM1, LTV1, MLP1, NAP1, NOC4, NOP14, NOP15, ORC1,
PAT1, PRP19, PUF3, PWP2, RIO2, RLI1, RLP7, RPB3, RPF2, RPL16A, RPN1, RPN11, RPT5, SAM50, SBP1, SCP160, SLF1, SPB4, SRO9, SSA1, SSB2, STE12, TMA108, TMA22, TMA46,
TOM1, UBP10, UBP3, ULP2, UTP10, UTP6, UTP9, VAM6, VID24, YOR1
